CIPC (Homo sapiens): relations recorded in MSigDB transcription factor motif sets

CIPC has its expression controlled by ARNT; CEBPA; CEBPB; ESRRA; MAFG; MAX; MAZ; MYC; NF1; NFE2L1; NRF1; SP1; SRF; YY1; ZEB1.